Organism: Homo sapiens
Source: Enrichr library Orphanet Augmented 2021
Set type: genes associated with a disease
Resource: http://www.orphadata.org/

Genes (105):
- ABCD1 (ATP binding cassette subfamily D member 1)
- ABHD16B (abhydrolase domain containing 16B)
- ADAM15 (ADAM metallopeptidase domain 15)
- ADAT3 (adenosine deaminase tRNA specific 3)
- AGPAT2 (1-acylglycerol-3-phosphate O-acyltransferase 2)
- AKT1 (AKT serine/threonine kinase 1)
- AKT1S1 (AKT1 substrate 1)
- APH1A (aph-1A gamma-secretase subunit)
- ARHGDIA (Rho GDP dissociation inhibitor alpha)
- BAX (BCL2 associated X, apoptosis regulator)
- BBC3 (BCL2 binding component 3)
- BCL3 (BCL3 transcription coactivator)
- CANT1 (calcium activated nucleotidase 1)
- CAPNS1 (calpain small subunit 1)
- CBX8 (chromobox 8)
- CDKN1A (cyclin dependent kinase inhibitor 1A)
- CDKN1B (cyclin dependent kinase inhibitor 1B)
- CDKN2A (cyclin dependent kinase inhibitor 2A)
- CDKN2B (cyclin dependent kinase inhibitor 2B)
- CDKN2C (cyclin dependent kinase inhibitor 2C)
- CENPB (centromere protein B)
- CHMP1A (charged multivesicular body protein 1A)
- CHPF2 (chondroitin polymerizing factor 2)
- CPTP (ceramide-1-phosphate transfer protein)
- ELOVL1 (ELOVL fatty acid elongase 1)
- ERF (ETS2 repressor factor)
- FAM174C (family with sequence similarity 174 member C)
- FASTK (Fas activated serine/threonine kinase)
- FBRS (fibrosin)
- FBXL6 (F-box and leucine rich repeat protein 6)
- FLYWCH2 (FLYWCH family member 2)
- GJD3 (gap junction protein delta 3)
- GNB2 (G protein subunit beta 2)
- GPAA1 (glycosylphosphatidylinositol anchor attachment 1)
- GRINA (glutamate ionotropic receptor NMDA type subunit associated protein 1)
- GRN (granulin precursor)
- HPS6 (HPS6 biogenesis of lysosomal organelles complex 2 subunit 3)
- HSF1 (heat shock transcription factor 1)
- INTS5 (integrator complex subunit 5)
- IRAK1 (interleukin 1 receptor associated kinase 1)
- IRF2BP1 (interferon regulatory factor 2 binding protein 1)
- JOSD2 (Josephin domain containing 2)
- KCTD11 (potassium channel tetramerization domain containing 11)
- KCTD5 (potassium channel tetramerization domain containing 5)
- LMF2 (lipase maturation factor 2)
- MAFK (MAF bZIP transcription factor K)
- MAPK7 (mitogen-activated protein kinase 7)
- MEN1 (menin 1)
- MOGS (mannosyl-oligosaccharide glucosidase)
- MPG (N-methylpurine DNA glycosylase)
- MYDGF (myeloid derived growth factor)
- NAGLU (N-acetyl-alpha-glucosaminidase)
- NFKBIL1 (NFKB inhibitor like 1)
- NUDT18 (nudix hydrolase 18)
- OVCA2 (OVCA2 serine hydrolase domain containing)
- P4HB (prolyl 4-hydroxylase subunit beta)
- PRR14 (proline rich 14)
- RAB1B (RAB1B, member RAS oncogene family)
- RAB35 (RAB35, member RAS oncogene family)
- RAB5C (RAB5C, member RAS oncogene family)
- RBM42 (RNA binding motif protein 42)
- REEP4 (receptor accessory protein 4)
- RELA (RELA proto-oncogene, NF-kB subunit)
- RING1 (ring finger protein 1)
- RNPEP (arginyl aminopeptidase)
- RPS6KA4 (ribosomal protein S6 kinase A4)
- RPUSD1 (RNA pseudouridine synthase domain containing 1)
- RRAS (RAS related)
- RXRB (retinoid X receptor beta)
- SBNO2 (strawberry notch homolog 2)
- SCYL1 (SCY1 like pseudokinase 1)
- SDF4 (stromal cell derived factor 4)
- SEC61A1 (SEC61 translocon subunit alpha 1)
- SIRT6 (sirtuin 6)
- SLC10A3 (solute carrier family 10 member 3)
- SLC2A4RG (SLC2A4 regulator)
- SLC35B2 (solute carrier family 35 member B2)
- SLC35C1 (solute carrier family 35 member C1)
- SLC4A2 (solute carrier family 4 member 2)
- SLC52A2 (solute carrier family 52 member 2)
- SLC61A1 (solute carrier family 61 member 1)
- SNAPC2 (small nuclear RNA activating complex polypeptide 2)
- STX5 (syntaxin 5)
- SURF4 (surfeit 4)
- SZRD1 (SUZ RNA binding domain containing 1)
- TEX261 (testis expressed 261)
- TICAM1 (TIR domain containing adaptor molecule 1)
- TMED1 (transmembrane p24 trafficking protein 1)
- TMEM115 (transmembrane protein 115)
- TMEM187 (transmembrane protein 187)
- TMEM214 (transmembrane protein 214)
- TMEM250 (transmembrane protein 250)
- TMUB1 (transmembrane and ubiquitin like domain containing 1)
- TP53I13 (tumor protein p53 inducible protein 13)
- TPRA1 (transmembrane protein adipocyte associated 1)
- TRADD (TNFRSF1A associated via death domain)
- TRAF7 (TNF receptor associated factor 7)
- UBE2Z (ubiquitin conjugating enzyme E2 Z)
- YIF1A (Yip1 interacting factor homolog A, membrane trafficking protein)
- YKT6 (YKT6 vesicular SNARE protein)
- ZBTB22 (zinc finger and BTB domain containing 22)
- ZFPL1 (zinc finger protein like 1)
- ZNF524 (zinc finger protein 524)
- ZNF598 (zinc finger protein 598, E3 ubiquitin ligase)
- ZNF628 (zinc finger protein 628)

Set: Multiple endocrine neoplasia type 1 ORPHA:652
